Organism: Homo sapiens
Source: Enrichr library PanglaoDB Augmented 2021
Set type: marker genes of a cell type
Resource: https://panglaodb.se/

Genes (113):
- SLC6A1 (solute carrier family 6 member 1)
- CA10 (carbonic anhydrase 10 (inactive))
- TMEM179 (transmembrane protein 179)
- PPFIA2 (PPFI scaffold protein A2)
- CRHR1 (corticotropin releasing hormone receptor 1)
- GABBR2 (gamma-aminobutyric acid type B receptor subunit 2)
- SLC32A1 (solute carrier family 32 member 1)
- ABCC8 (ATP binding cassette subfamily C member 8)
- NEUROD6 (neuronal differentiation 6)
- TCEAL6 (transcription elongation factor A like 6)
- CTNND2 (catenin delta 2)
- MYBPC1 (myosin binding protein C1)
- BRINP2 (BMP/retinoic acid inducible neural specific 2)
- LRRC3B (leucine rich repeat containing 3B)
- TIPE3 (TNF alpha induced protein 8 like 3)
- NCAN (neurocan)
- LGI3 (leucine rich repeat LGI family member 3)
- AQP4 (aquaporin 4)
- STMN4 (stathmin 4)
- MAP6 (microtubule associated protein 6)
- NDRG4 (NDRG family member 4)
- NTSR2 (neurotensin receptor 2)
- NTRK2 (neurotrophic receptor tyrosine kinase 2)
- ANK2 (ankyrin 2)
- FAIM2 (Fas apoptotic inhibitory molecule 2)
- GAD2 (glutamate decarboxylase 2)
- PVALB (parvalbumin)
- TCEAL5 (transcription elongation factor A like 5)
- PLPPR4 (phospholipid phosphatase related 4)
- LRRTM3 (leucine rich repeat transmembrane neuronal 3)
- SYNPR (synaptoporin)
- CLVS2 (clavesin 2)
- SLC17A6 (solute carrier family 17 member 6)
- GRM5 (glutamate metabotropic receptor 5)
- MAPK4 (mitogen-activated protein kinase 4)
- ATP2B3 (ATPase plasma membrane Ca2+ transporting 3)
- UBE2QL1 (ubiquitin conjugating enzyme E2 QL1)
- VSTM2B (V-set and transmembrane domain containing 2B)
- SLITRK1 (SLIT and NTRK like family member 1)
- MT3 (metallothionein 3)
- CAMK2B (calcium/calmodulin dependent protein kinase II beta)
- PAX2 (paired box 2)
- SNAP91 (synaptosome associated protein 91)
- ELAVL3 (ELAV like RNA binding protein 3)
- SNCB (synuclein beta)
- PHYHIP (phytanoyl-CoA 2-hydroxylase interacting protein)
- MAP2 (microtubule associated protein 2)
- ASIC2 (acid sensing ion channel subunit 2)
- SYN2 (synapsin II)
- ACTL6B (actin like 6B)
- CDK5R2 (cyclin dependent kinase 5 regulatory subunit 2)
- KCNC2 (potassium voltage-gated channel subfamily C member 2)
- SPHKAP (SPHK1 interactor, AKAP domain containing)
- TMEM196 (transmembrane protein 196)
- CDH22 (cadherin 22)
- LRFN5 (leucine rich repeat and fibronectin type III domain containing 5)
- GABRG2 (gamma-aminobutyric acid type A receptor subunit gamma2)
- CHST1 (carbohydrate sulfotransferase 1)
- VIP (vasoactive intestinal peptide)
- NXPH1 (neurexophilin 1)
- PARM1 (prostate androgen-regulated mucin-like protein 1)
- HMGCLL1 (3-hydroxy-3-methylglutaryl-CoA lyase like 1)
- HPCA (hippocalcin)
- RBFOX1 (RNA binding fox-1 homolog 1)
- IGSF21 (immunoglobin superfamily member 21)
- KCNC1 (potassium voltage-gated channel subfamily C member 1)
- CBLN4 (cerebellin 4 precursor)
- SLC8A2 (solute carrier family 8 member A2)
- PTPN5 (protein tyrosine phosphatase non-receptor type 5)
- CELF3 (CUGBP Elav-like family member 3)
- SEMA3C (semaphorin 3C)
- GAD1 (glutamate decarboxylase 1)
- DLX1 (distal-less homeobox 1)
- NKAIN2 (sodium/potassium transporting ATPase interacting 2)
- KCTD16 (potassium channel tetramerization domain containing 16)
- ADGRB3 (adhesion G protein-coupled receptor B3)
- CNTN2 (contactin 2)
- PAK5 (p21 (RAC1) activated kinase 5)
- KCNIP1 (potassium voltage-gated channel interacting protein 1)
- CADM2 (cell adhesion molecule 2)
- C11orf87 (chromosome 11 open reading frame 87)
- SH3GL2 (SH3 domain containing GRB2 like 2, endophilin A1)
- STMN2 (stathmin 2)
- SCRT1 (scratch family transcriptional repressor 1)
- CAMK2A (calcium/calmodulin dependent protein kinase II alpha)
- GADD45B (growth arrest and DNA damage inducible beta)
- BRINP1 (BMP/retinoic acid inducible neural specific 1)
- OLFM3 (olfactomedin 3)
- ADGRA1 (adhesion G protein-coupled receptor A1)
- ADCYAP1R1 (ADCYAP receptor type I)
- PSD2 (pleckstrin and Sec7 domain containing 2)
- HS6ST3 (heparan sulfate 6-O-sulfotransferase 3)
- PTPRT (protein tyrosine phosphatase receptor type T)
- GRIA2 (glutamate ionotropic receptor AMPA type subunit 2)
- TMEM59L (transmembrane protein 59 like)
- GFAP (glial fibrillary acidic protein)
- CADM3 (cell adhesion molecule 3)
- HTR5A (5-hydroxytryptamine receptor 5A)
- SULT4A1 (sulfotransferase family 4A member 1)
- GAP43 (growth associated protein 43)
- PHYHIPL (phytanoyl-CoA 2-hydroxylase interacting protein like)
- LY6H (lymphocyte antigen 6 family member H)
- MMD2 (monocyte to macrophage differentiation associated 2)
- VSTM2A (V-set and transmembrane domain containing 2A)
- OPCML (opioid binding protein/cell adhesion molecule like)
- SPTBN4 (spectrin beta, non-erythrocytic 4)
- RGS7BP (regulator of G protein signaling 7 binding protein)
- SST (somatostatin)
- SNAP25 (synaptosome associated protein 25)
- ST8SIA3 (ST8 alpha-N-acetyl-neuraminide alpha-2,8-sialyltransferase 3)
- ZNF536 (zinc finger protein 536)
- DUSP26 (dual specificity phosphatase 26)
- ASTN1 (astrotactin 1)

Gene set: GABAergic Neurons
